Francisella tularensis subsp. tularensis SCHU S4: curated Gene Ontology annotations
Source: UniProt-GOA
Evidence codes: EXP inferred from experiment; ISS sequence or structural similarity

glycerol metabolic process (biological process, GO:0006071)
- glpK (Glycerol kinase): involved in, ISS

symbiont-mediated disruption of host phagosome (biological process, GO:0141160)
- FTT_1349 (DUF4280 domain-containing protein): involved in, EXP PMID:27602570

symbiont-mediated evasion of recognition by host antimicrobial peptide (biological process, GO:0141179)
- FTT_0453c (ChbG/HpnK family deacetylase): involved in, EXP PMID:22966934

symbiont-mediated evasion of recognition by host pattern recognition receptor (biological process, GO:0141141)
- FTT_0453c: involved in, EXP PMID:22966934

cytoplasm (cellular component, GO:0005737)
- sdhE (FAD assembly factor SdhE): located in, ISS

citrullinase activity (molecular function, GO:0047781)
- ctu (Citrullinase): enables, EXP PMID:19502406

dethiobiotin synthase activity (molecular function, GO:0004141)
- bioD (ATP-dependent dethiobiotin synthetase BioD): enables, ISS

glycerol kinase activity (molecular function, GO:0004370)
- glpK: enables, ISS

protein homodimerization activity (molecular function, GO:0042803)
- hemF (Oxygen-dependent coproporphyrinogen-III oxidase): enables, ISS
